PC(18:4(6Z,9Z,12Z,15Z)/24:0)
Homo sapiens, Harmonizome dataset HMDB Metabolites of Enzymes

Link: http://www.hmdb.ca/metabolites/HMDB08256
Set type: metabolite
Association: protein-metabolite associations by manual literature curation
Measurement: association by literature curation

Genes (77):
- ATP11B (ATPase phospholipid transporting 11B (putative))
- ARFGAP1 (ARF GTPase activating protein 1)
- PEBP1 (phosphatidylethanolamine binding protein 1)
- PCYT1B (phosphate cytidylyltransferase 1B, choline)
- PNPLA6 (patatin like domain 6, lysophospholipase)
- PLSCR4 (phospholipid scramblase 4)
- LRAT (lecithin retinol acyltransferase)
- PLA2G2D (phospholipase A2 group IID)
- LPCAT3 (lysophosphatidylcholine acyltransferase 3)
- ATP8B1 (ATPase phospholipid transporting 8B1)
- PLD1 (phospholipase D1)
- PLSCR3 (phospholipid scramblase 3)
- PEBP4 (phosphatidylethanolamine binding protein 4)
- CHKA (choline kinase alpha)
- PLA2G4A (phospholipase A2 group IVA)
- PLA2G4E (phospholipase A2 group IVE)
- PLA2G4C (phospholipase A2 group IVC)
- ATP8B2 (ATPase phospholipid transporting 8B2)
- APOA5 (apolipoprotein A5)
- PLD3 (phospholipase D family member 3)
- PTDSS1 (phosphatidylserine synthase 1)
- LCAT (lecithin-cholesterol acyltransferase)
- ATP10B (ATPase phospholipid transporting 10B (putative))
- PCTP (phosphatidylcholine transfer protein)
- ATP9A (ATPase phospholipid transporting 9A)
- ATP8A2 (ATPase phospholipid transporting 8A2)
- PITPNA (phosphatidylinositol transfer protein alpha)
- PLA2G12A (phospholipase A2 group XIIA)
- PITPNB (phosphatidylinositol transfer protein beta)
- CHPT1 (choline phosphotransferase 1)
- PLSCR5 (phospholipid scramblase family member 5)
- PLD6 (phospholipase D family member 6)
- PLA2G2E (phospholipase A2 group IIE)
- PLTP (phospholipid transfer protein)
- ATP8B3 (ATPase phospholipid transporting 8B3)
- PLD4 (phospholipase D family member 4)
- PLA2G2F (phospholipase A2 group IIF)
- LYPLA2 (lysophospholipase 2)
- SGMS2 (sphingomyelin synthase 2)
- LPCAT2 (lysophosphatidylcholine acyltransferase 2)
- PLA2G2A (phospholipase A2 group IIA)
- PLB1 (phospholipase B1)
- PLCD3 (phospholipase C delta 3)
- ATP8B4 (ATPase phospholipid transporting 8B4 (putative))
- PLA2G1B (phospholipase A2 group IB)
- PLD2 (phospholipase D2)
- PLA2G2C (phospholipase A2 group IIC)
- PITPNM1 (phosphatidylinositol transfer protein membrane associated 1)
- CLC (Charcot-Leyden crystal galectin)
- PLSCR1 (phospholipid scramblase 1)
- PLA2G3 (phospholipase A2 group III)
- PLA2G4D (phospholipase A2 group IVD)
- PLA2G10 (phospholipase A2 group X)
- PITPNM2 (phosphatidylinositol transfer protein membrane associated 2)
- LPCAT1 (lysophosphatidylcholine acyltransferase 1)
- ATP8A1 (ATPase phospholipid transporting 8A1)
- CEPT1 (choline/ethanolamine phosphotransferase 1)
- PITPNM3 (PITPNM family member 3)
- PCYT1A (phosphate cytidylyltransferase 1A, choline)
- PLA2G4F (phospholipase A2 group IVF)
- PLA2G15 (phospholipase A2 group XV)
- PLA2G12B (phospholipase A2 group XIIB)
- PLSCR2 (phospholipid scramblase 2)
- ABCB4 (ATP binding cassette subfamily B member 4)
- ATP10A (ATPase phospholipid transporting 10A (putative))
- PEMT (phosphatidylethanolamine N-methyltransferase)
- PLA2G6 (phospholipase A2 group VI)
- MOGAT2 (monoacylglycerol O-acyltransferase 2)
- ATP11C (ATPase phospholipid transporting 11C (ATP11C blood group))
- PLA2G5 (phospholipase A2 group V)
- SGMS1 (sphingomyelin synthase 1)
- ATP11A (ATPase phospholipid transporting 11A)
- LYPLA1 (lysophospholipase 1)
- ATP10D (ATPase phospholipid transporting 10D (putative))
- BDH1 (3-hydroxybutyrate dehydrogenase 1)
- PLA2G4B (phospholipase A2 group IVB)
- SCGB1A1 (secretoglobin family 1A member 1)
